Organism: Drosophila melanogaster
Source: FlyEnrichr library GO Biological Process 2018
Set type: genes annotated to a Gene Ontology biological process

Genes (20):
- sit (stuck in traffic)
- CG33110 (uncharacterized protein)
- CG5326 (uncharacterized protein)
- CG9459 (uncharacterized protein)
- Elo68alpha (Elongase 68alpha)
- CG9458 (uncharacterized protein)
- CG18609 (uncharacterized protein)
- CG17821 (uncharacterized protein)
- CG31522 (uncharacterized protein)
- bond (james bond)
- CG8534 (uncharacterized protein)
- Baldspot (baldspot)
- Elo68beta (Elongase 68beta)
- CG30008 (uncharacterized protein)
- eloF (elongase F)
- CG6660 (uncharacterized protein)
- CG31141 (uncharacterized protein)
- CG31523 (uncharacterized protein)
- CG16904 (uncharacterized protein)
- Elovl7 (ELOVL fatty acid elongase 7)

Set: fatty acid elongation, polyunsaturated fatty acid (GO:0034626)
